# Bisindolylmaleimide VIII

Organism: Homo sapiens
Source: Probes & Drugs

Targets (23):
- CAMK1G (calcium/calmodulin dependent protein kinase IG): inhibitor; biochemical pActivity 6.96
- CAMK2D (calcium/calmodulin dependent protein kinase II delta): biochemical pActivity 6.51
- CAMK4 (calcium/calmodulin dependent protein kinase IV): inhibitor; biochemical pActivity 5.84
- CDK4 (cyclin dependent kinase 4): inhibitor; biochemical pActivity 5.78
- CDKL5 (cyclin dependent kinase like 5): inhibitor; biochemical pActivity 5.69
- CLK1 (CDC like kinase 1): inhibitor; biochemical pActivity 5.73
- GSK3A (glycogen synthase kinase 3 alpha): inhibitor; biochemical pActivity 6.87
- GSK3B (glycogen synthase kinase 3 beta): inhibitor; biochemical pActivity 6.94
- MERTK (MER proto-oncogene, tyrosine kinase): inhibitor; biochemical pActivity 5.86
- PDPK1 (3-phosphoinositide dependent protein kinase 1): biochemical pActivity 6.0
- PIM1 (Pim-1 proto-oncogene, serine/threonine kinase): biochemical pActivity 7.92
- PRKACA (protein kinase cAMP-activated catalytic subunit alpha): biochemical pActivity 5.28
- PRKCA (protein kinase C alpha): inhibitor; biochemical pActivity 6.93
- PRKCB (protein kinase C beta): inhibitor; biochemical pActivity 6.22
- PRKCD (protein kinase C delta): inhibitor; biochemical pActivity 7.03
- PRKCE (protein kinase C epsilon): biochemical pActivity 7.12
- PRKCG (protein kinase C gamma): biochemical pActivity 7.12
- PRKCH (protein kinase C eta): biochemical pActivity 7.12
- PRKCQ (protein kinase C theta): inhibitor; biochemical pActivity 6.25
- PRKCZ (protein kinase C zeta): biochemical pActivity 7.12
- RPS6KA6 (ribosomal protein S6 kinase A6): inhibitor; biochemical pActivity 7.36
- RPS6KB1 (ribosomal protein S6 kinase B1): inhibitor; biochemical pActivity 5.93
- TBK1 (TANK binding kinase 1): biochemical pActivity 5.98
